microRNA set: PNN
Species: Homo sapiens
Database: miEAA, NPInter mature

microRNAs (21):
- hsa-miR-526b-3p
- hsa-miR-182-3p
- hsa-miR-1271-3p
- hsa-miR-9-3p
- hsa-miR-4458
- hsa-miR-624-3p
- hsa-miR-154-3p
- hsa-miR-4500
- hsa-miR-101-3p
- hsa-miR-3162-5p
- hsa-miR-4270
- hsa-miR-625-3p
- hsa-miR-452-3p
- hsa-miR-584-5p
- hsa-miR-300
- hsa-miR-487a-3p
- hsa-miR-373-3p
- hsa-miR-96-5p
- hsa-miR-106a-3p
- hsa-miR-877-3p
- hsa-miR-98-5p
